Organism: Homo sapiens
Source: Enrichr library Rare Diseases GeneRIF ARCHS4 Predictions
Set type: genes associated with a disease
Resource: https://www.ncbi.nlm.nih.gov/gene/about-generif

Genes (200):
ABCA2, ABR, ADAM11, ADGRB2, ADORA1, AGAP3, AK5, AP2B1, APBB1, APLP1, ARHGAP21, ARHGEF25, ASPNAT, ATN1, ATP1A3, ATP2B2, ATP2B3, ATP6V0A1, ATP9A, B3GAT1, B4GAT1, BASP1, BCL2L2, BRSK1, BSN,
CA11, CADM3, CADM4, CALM1, CALM3, CALY, CAMK2A, CAMKK2, CDC42BPB, CDC50A, CDK5R2, CELF3, CEND1, CHN1, CLIP2, CLIP3, CLSTN3, CNTNAP1, COL1A2, CORO2B, CPLX1, CPLX2, CTIF, DAB2IP, DCLK1,
DCTN1, DIRAS1, DIRAS2, DKK3, DLG4, DNAJB2, DNAJC6, DNM1, DYNC1H1, DYNC1LI2, DYNLL2, EPB41L1, FAIM2, FAM131B, FAM163B, FAM168A, FAM168B, FAM219A, FBXL16, GABARAPL1, GABBR1, GABRD, GALNT17, GAS7, GDI1,
GNAO1, GNB1, GNL1, GPRC5B, GRIN1, HCN2, HPCAL4, IDS, IGSF8, KCNA2, KCNC1, KCNJ4, KCNJ9, KCNQ2, KCNS1, KIAA0513, KIF1A, KIF1B, KIF3C, KIF5A, KLC1, KLC2, KNDC1, L1CAM, LGI3,
LMTK3, LYNX1, MAP1A, MAP4, MAPK8IP1, MAPK8IP2, MAPRE3, MAPT, MBP, MDGA1, MEGF8, MTSS2, MTURN, NACAD, NAPB, NCDN, NCS1, NDFIP1, NDRG4, NFASC, NGEF, NLGN2, NPTXR, NRXN2, NSG2,
NYAP1, OLFM1, PACSIN1, PAFAH1B1, PCDHGC5, PDZD4, PHYHIP, PIP5K1C, PKD1, PLPPR2, PNMA8B, PPFIA3, PPFIA4, PPP2R2C, PPP2R5B, PPP3R1, PREPL, PRKAR1B, PRKCZ, PRNP, PRRT2, PSD, RAB3A, RAB6B, RIMS3,
RP5-1187M17.10, RPH3A, RTN3, RUSC2, SCAMP5, SCRN1, SEPTIN3, SEPTIN4, SEPTIN5, SERINC1, SLC12A5, SLC17A7, SLC22A17, SLC6A17, SLC8A2, SNAP25, SNAP91, SNCB, SNPH, SORT1, SPOCK1, SPTAN1, SPTBN4, STMN3, STX1B,
STXBP1, SULT4A1, SV2A, SV2B, SYN1, SYN2, SYNGR1, SYP, SYT1, SYT11, TEF, THRA, THY1, TIMP2, TMEM151B, TMEM59L, TOLLIP, TPPP, TUBB4A, UNC13A, VAMP2, VSNL1, YWHAG, YWHAH, ZIC1

Set: Agnosia
